# Neuron, Enteric neural crest

Organism: Mus musculus
Source: CellMarker 2.0
Tissue: Enteric neural crest
Condition: normal

Marker genes (2):
- Tubb3 (tubulin, beta 3 class III): experiment (PMID 31442438)
- Elavl4 (ELAV like RNA binding protein 4): experiment (PMID 31442438)

Cell Ontology: CL:0000540
Papers: Activation of Hedgehog Signaling Promotes Development of Mouse and Human Enteric Neural Crest Cells, Based on Single-Cell Transcriptome Analyses. Gastroenterology 2019 (PMID 31442438)
